regulation of single-species biofilm formation on inanimate substrate
Pseudomonas aeruginosa PAO1, Gene Ontology annotations

Any process that modulates the frequency, rate or extent of single-species biofilm formation on inanimate substrate.

Identifier: GO:1900231
Parent terms: is a regulation of single-species biofilm formation
Regulates: regulates single-species biofilm formation on inanimate substrate
Child terms with annotated genes: negative regulation of single-species biofilm formation on inanimate substrate (7); positive regulation of single-species biofilm formation on inanimate substrate (10)
Aspect: biological process
Evidence codes: IMP mutant phenotype

Genes annotated directly (3):
- PA4108 (cyclic di-GMP phosphodiesterase): involved in, IMP PMID:19170727
- PA4354 (hypothetical protein): involved in, IMP PMID:22820840
- PA4781 (cyclic di-GMP phosphodiesterase): involved in, IMP PMID:19170727

Further genes annotated to more specific terms (16):
rpoS, bfmR, pprB, aceA, PA4843, ampR, amrZ, PA1242, mvaT, gacA, algB, cbrA, bfiS, mifR, PA2523, algU
